positive regulation of luteinizing hormone secretion (GO:0033686)
Mus musculus, miEAA, GO Annotations indirect mature

microRNAs (12):
- mmu-miR-122-5p
- mmu-miR-133b-3p
- mmu-miR-146b-5p
- mmu-miR-15a-5p
- mmu-miR-23b-3p
- mmu-miR-24-3p
- mmu-miR-26a-5p
- mmu-miR-27b-3p
- mmu-miR-324-3p
- mmu-miR-465a-3p
- mmu-miR-465b-3p
- mmu-miR-465c-3p
